microRNA set: GO0003203 endocardial cushion morphogenesis
Species: Rattus norvegicus
Database: miEAA, miRWalk GO mature

microRNAs (2):
rno-miR-34a-5p, rno-miR-31a-5p
